Set: somite development
Species: Homo sapiens
Database: Harmonizome dataset GO Biological Process Annotations 2015
Description: The progression of a somite from its initial formation to the mature structure. Somites are mesodermal clusters that are arranged segmentally along the anterior posterior axis of an embryo. (Gene Ontology, GO_0061053)
Link: http://amigo.geneontology.org/amigo/term/GO:0061053
Set type: biological process

Genes (10):
- PTCH1 (patched 1)
- FRZB (frizzled related protein)
- MEOX1 (mesenchyme homeobox 1)
- NOG (noggin)
- PPP2R3A (protein phosphatase 2 regulatory subunit B''alpha)
- SMO (smoothened, frizzled class receptor)
- SOX11 (SRY-box transcription factor 11)
- SHH (sonic hedgehog signaling molecule)
- RBBP6 (RB binding protein 6, ubiquitin ligase)
- IHH (Indian hedgehog signaling molecule)
